Organism: Schizosaccharomyces pombe
Source: Gene Ontology annotations
Aspect: biological process
Evidence codes: IBA biological aspect of ancestor

Genes annotated directly (1):
- cbs2 (protein kinase activator): involved in, IBA

Further genes annotated to more specific terms (1):
fpb26

GO term: regulation of glycolytic process
Any process that modulates the frequency, rate or extent of glycolysis.
Identifier: GO:0006110
Synonyms: regulation of glycolysis involved in cellular glucose homeostasis
Parent terms: is a regulation of purine nucleotide catabolic process; is a regulation of generation of precursor metabolites and energy; is a regulation of carbohydrate catabolic process; is a regulation of ATP metabolic process
Regulates: regulates glycolytic process
Child terms with annotated genes: negative regulation of glycolytic process (1); positive regulation of glycolytic process (1)
